MP:0009355 increased liver triglyceride level
Mus musculus, Enrichr library MGI Mammalian Phenotype 2017

Set type: genes associated with a phenotype

Genes (62):
- C1qtnf9 (C1q and tumor necrosis factor related protein 9)
- Pank1 (pantothenate kinase 1)
- Cebpa (CCAAT/enhancer binding protein alpha)
- Lipa (lipase A, lysosomal acid type)
- Agpat2 (1-acylglycerol-3-phosphate O-acyltransferase 2)
- Abhd5 (abhydrolase domain containing 5)
- Lepr (leptin receptor)
- Gys2 (glycogen synthase 2)
- Mc4r (melanocortin 4 receptor)
- Adipor1 (adiponectin receptor 1)
- Il10 (interleukin 10)
- Fgl1 (fibrinogen-like protein 1)
- Prox1 (prospero homeobox 1)
- Mttp (microsomal triglyceride transfer protein)
- Osmr (oncostatin M receptor)
- Sirt7 (sirtuin 7)
- Bscl2 (BSCL2 lipid droplet biogenesis associated, seipin)
- Ldlr (low density lipoprotein receptor)
- Foxa2 (forkhead box A2)
- Fads2 (fatty acid desaturase 2)
- Lpin1 (lipin 1)
- Opa3 (optic atrophy 3)
- Mir122 (microRNA 122)
- Lgals3 (lectin, galactose binding, soluble 3)
- Ncoa3 (nuclear receptor coactivator 3)
- Lipi (lipase I)
- Trim37 (tripartite motif-containing 37)
- Lpin2 (lipin 2)
- Ercc1 (excision repair cross-complementing rodent repair deficiency, complementation group 1)
- Hrh1 (histamine receptor H1)
- Epm2a (epilepsy, progressive myoclonic epilepsy, type 2 gene alpha)
- Kmt2b (lysine (K)-specific methyltransferase 2B)
- Hsd3b7 (hydroxy-delta-5-steroid dehydrogenase, 3 beta- and steroid delta-isomerase 7)
- Rgn (regucalcin)
- Egr1 (early growth response 1)
- Akr1b10 (aldo-keto reductase family 1, member B10)
- Bmal1 (basic helix-loop-helix ARNT like 1)
- Adipoq (adiponectin, C1Q and collagen domain containing)
- Bco2 (beta-carotene oxygenase 2)
- Lrp6 (low density lipoprotein receptor-related protein 6)
- Pparg (peroxisome proliferator activated receptor gamma)
- Cdkal1 (CDK5 regulatory subunit associated protein 1-like 1)
- Gpr12 (G-protein coupled receptor 12)
- Slc25a13 (solute carrier family 25 (mitochondrial carrier, adenine nucleotide translocator), member 13)
- Nr3c1 (nuclear receptor subfamily 3, group C, member 1)
- Apoc1 (apolipoprotein C-I)
- Sirt3 (sirtuin 3)
- Ncoa5 (nuclear receptor coactivator 5)
- Ppargc1b (peroxisome proliferative activated receptor, gamma, coactivator 1 beta)
- Sesn2 (sestrin 2)
- Cd36 (CD36 molecule)
- Cyp27a1 (cytochrome P450, family 27, subfamily a, polypeptide 1)
- Dbi (diazepam binding inhibitor)
- Gucy2c (guanylate cyclase 2c)
- Gna11 (guanine nucleotide binding protein, alpha 11)
- Nr0b2 (nuclear receptor subfamily 0, group B, member 2)
- Mecp2 (methyl CpG binding protein 2)
- Serpina12 (serine (or cysteine) peptidase inhibitor, clade A (alpha-1 antiproteinase, antitrypsin), member 12)
- Gprc6a (G protein-coupled receptor, family C, group 6, member A)
- Chka (choline kinase alpha)
- Fgf21 (fibroblast growth factor 21)
- Lep (leptin)
